Gene set: SIMVASTATIN
Species: Homo sapiens
Database: Harmonizome dataset DGIdb Drug Targets 2026
Description: A fatty acid ester comprising a dihydroxyheptanoic acid unit condensed into a lactone; a partially reduced naphthalene structure; and a 2,2-dimethylbutyric acyl substituent at C17. It is used as a cholesterol-lowering and anti-cardiovascular disease drug. (Chemical Entities of Biological Interest Ontology, CHEBI_9150)
Link: https://dgidb.org/results?searchType=drug&searchTerms=SIMVASTATIN
Set type: drug
Association: protein-drug associations by data aggregation and curation
Measurement: association by data aggregation

Genes (49):
- HLA-G (major histocompatibility complex, class I, G)
- PON1 (paraoxonase 1)
- ABCG8 (ATP binding cassette subfamily G member 8)
- SCAP (SREBF chaperone)
- ICMT (isoprenylcysteine carboxyl methyltransferase)
- PRDM16 (PR/SET domain 16)
- CLMN (calmin)
- PLTP (phospholipid transfer protein)
- APOA5 (apolipoprotein A5)
- RHOA (ras homolog family member A)
- LPA (lipoprotein(a))
- LEPR (leptin receptor)
- F3 (coagulation factor III, tissue factor)
- THBD (thrombomodulin)
- LIPC (lipase C, hepatic type)
- ABCA1 (ATP binding cassette subfamily A member 1)
- HMGCR (3-hydroxy-3-methylglutaryl-CoA reductase)
- CEL (carboxyl ester lipase)
- CYBA (cytochrome b-245 alpha chain)
- TPM3 (tropomyosin 3)
- THBS1 (thrombospondin 1)
- RYR1 (ryanodine receptor 1)
- LIF (LIF interleukin 6 family cytokine)
- UGT1A9 (UDP glucuronosyltransferase family 1 member A9)
- SLCO2B1 (solute carrier organic anion transporter family member 2B1)
- CYP2C8 (cytochrome P450 family 2 subfamily C member 8)
- NR2E3 (nuclear receptor subfamily 2 group E member 3)
- IL17A (interleukin 17A)
- LPL (lipoprotein lipase)
- ABCC2 (ATP binding cassette subfamily C member 2)
- MMP2 (matrix metallopeptidase 2)
- CCR2 (C-C motif chemokine receptor 2)
- CACNA1S (calcium voltage-gated channel subunit alpha1 S)
- CYP3A5 (cytochrome P450 family 3 subfamily A member 5)
- HLA-DRB1 (major histocompatibility complex, class II, DR beta 1)
- BDNF (brain derived neurotrophic factor)
- PIK3CG (phosphatidylinositol-4,5-bisphosphate 3-kinase catalytic subunit gamma)
- ABCB1 (ATP binding cassette subfamily B member 1)
- TARDBP (TAR DNA binding protein)
- KRAS (KRas proto-oncogene, GTPase)
- PLK1 (polo like kinase 1)
- CYP2C9 (cytochrome P450 family 2 subfamily C member 9)
- CYP3A4 (cytochrome P450 family 3 subfamily A member 4)
- CYP2C19 (cytochrome P450 family 2 subfamily C member 19)
- CYP1A2 (cytochrome P450 family 1 subfamily A member 2)
- CYP2D6 (cytochrome P450 family 2 subfamily D member 6 (gene/pseudogene))
- IDH1 (isocitrate dehydrogenase (NADP(+)) 1)
- NFE2L2 (NFE2 like bZIP transcription factor 2)
- AR (androgen receptor)
